Organism: Homo sapiens
Source: Rat Genome Database disease ontology annotations
Evidence codes: IAGP association of genotype and phenotype; IDA direct assay; IEP expression pattern; ISO sequence orthology

Genes annotated directly (6):
- FGF23 (fibroblast growth factor 23): IDA PMID:20928885
- ESR1 (estrogen receptor 1): IAGP PMID:22807154; ISO PMID:25085540
- IGF1 (insulin like growth factor 1): IAGP PMID:16939403 | susceptibility, IEP PMID:10752709 | treatment, ISO PMID:11834155
- GH1 (growth hormone 1): treatment, IDA PMID:11834155
- ESR2 (estrogen receptor 2): IAGP PMID:16777502; IAGP PMID:16939403; ISO PMID:25085540
- AR (androgen receptor): susceptibility, IAGP PMID:14667136

Disease: Osteoporotic Fractures
Breaks in bones resulting from low bone mass and microarchitectural deterioration characteristic of OSTEOPOROSIS.
Identifier: DOID:9007181
Synonyms: Osteoporotic Fracture
Parent terms: is a Bone Fractures
